Organism: Homo sapiens
Source: Gene Ontology annotations
Aspect: biological process
Evidence codes: IEA electronic annotation; IMP mutant phenotype; ISS sequence or structural similarity

Genes annotated directly (7):
- AGTPBP1 (ATP/GTP binding carboxypeptidase 1): involved in, ISS
- FUT1 (fucosyltransferase 1 (H blood group)): involved in, ISS; IEA
- ID2 (inhibitor of DNA binding 2): acts upstream of or within, ISS (results in development of main olfactory bulb)
- KIF14 (kinesin family member 14): involved in, ISS; IEA
- LRRK2 (leucine rich repeat kinase 2): involved in, IMP PMID:21168496
- SEMA3A (semaphorin 3A): involved in, IMP PMID:22416012
- SKI (SKI proto-oncogene): involved in, ISS

Genes annotated directly: involved in, IEA (8):
SALL3, SLIT2, GSX2, SALL1, ZIC1, EFNA2, CSF1R, ZIC3

Further genes annotated to more specific terms (5):
ERBB4 OGDH ROBO1 ROBO2 WNT5A

GO term: olfactory bulb development
The progression of the olfactory bulb over time from its initial formation until its mature state. The olfactory bulb coordinates neuronal signaling involved in the perception of smell. It receives input from the sensory neurons and outputs to the olfactory cortex.
Identifier: GO:0021772
Parent terms: is a animal gross anatomical part developmental process; part of olfactory lobe development
Child terms with annotated genes: olfactory bulb interneuron differentiation (6); tangential migration from the subventricular zone to the olfactory bulb (4); olfactory bulb mitral cell layer development (2)
